Organism: Homo sapiens
Source: Enrichr library Enrichr Users Contributed Lists 2020
Set type: gene lists contributed by users
Resource: https://maayanlab.cloud/Enrichr

Genes (55):
LGALS1, ATP2B4, TRAPPC6B, GMPR, SLC4A10, FXR2, VIM, CDC37, RPS24, DHRS7, MATK, FXR1, HBD, ATP8A1, PPP3R1, SCARB2, HINT1, POP1, NCS1, ASTN1, S100A1, FMR1, UBXN6, ATOX1, CA3,
TRIO, NEFM, AGPAT1, CFL2, CSK, ACOT13, RAB3B, RAB27B, PSIP1, MT-ND2, TOMM40L, LY6H, ATAD1, SSR1, RAB27A, MICU3, HBB, CSTB, NUMB, HMGCL, ENAH, RPL27, ADGRG1, AIP, NIT2,
TMED2, S100B, PCSK1N, ALDH18A1, CRK

Gene list: pool of proteins overexpressed in the epileptogenic nucleus in a epilepsy model
